GO term: muscle cell differentiation
Species: Mus musculus
Database: Gene Ontology annotations
Description: The process in which a relatively unspecialized cell acquires specialized features of a muscle cell.
Identifier: GO:0042692
Parent terms: is a cell differentiation; part of muscle structure development
Child terms with annotated genes: muscle cell fate commitment (13); smooth muscle cell differentiation (55); striated muscle cell differentiation (262); muscle cell development (207)
Aspect: biological process
Further genes annotated only to more specific terms: 323
Evidence codes: IBA biological aspect of ancestor; IDA direct assay; IEA electronic annotation; IEP expression pattern; IGI genetic interaction; IMP mutant phenotype; ISO sequence orthology; ISS sequence or structural similarity

Genes annotated directly (27):
- Asf1a (anti-silencing function 1A histone chaperone): acts upstream of or within, IGI with H3f3a PMID:21493898; IGI with H3f3b PMID:21493898
- Svil (supervillin): acts upstream of or within, IDA PMID:12711699
- Fbxo40 (F-box protein 40): involved in, IEP PMID:17928169
- Rora (RAR-related orphan receptor alpha): involved in, ISS; IEA; ISO
- Sox6 (SRY (sex determining region Y)-box 6): acts upstream of or within, IDA (results in acquisition of features of cardiac muscle cell) PMID:14530442
- Bin1 (bridging integrator 1): acts upstream of or within, IMP PMID:10036185
- Sema4c (sema domain, immunoglobulin domain (Ig), transmembrane domain (TM) and short cytoplasmic domain, (semaphorin) 4C): involved in, IMP PMID:15811348; IMP PMID:17498836; IEA; ISO
- Dmd (dystrophin, muscular dystrophy): involved in, IEA
- Smarcd3 (SWI/SNF related BAF chromatin remodeling complex subunit D3): acts upstream of or within, IMP PMID:15525990
- Wnt5b (WNT family member 5B): involved in, ISS
- Dpf3 (double PHD fingers 3): involved in, IMP PMID:32459350
- Hira (histone cell cycle regulator): acts upstream of or within, IGI with H3f3a PMID:22705305; IGI with H3f3b PMID:22705305; IGI with H3f3c PMID:22705305
- Glmn (glomulin, FKBP associated protein): involved in, ISS; IEA; ISO
- Speg (SPEG complex locus): involved in, IBA; IEA
- Hdgfl2 (HDGF like 2): involved in, IMP PMID:32459350; IEA; ISO
- Myod1 (myogenic differentiation 1): involved in, IDA PMID:15706034
- Ninj1 (ninjurin 1): involved in, IMP PMID:31091274
- Myog (myogenin): involved in, IDA PMID:10652346; IDA PMID:15706034
- Lbx2 (ladybird homeobox 2): involved in, ISS
- 5430402P08Rik (RIKEN cDNA 5430402P08 gene): involved in, IMP PMID:36200826
- Dusp29 (dual specificity phosphatase 29): involved in, IMP PMID:32639872
- Syne1 (spectrin repeat containing, nuclear envelope 1): involved in, ISO
- Myocd (myocardin): acts upstream of or within, IMP (occurs in cardiovascular system; results in acquisition of features of smooth muscle cell) PMID:12867591; IMP (results in acquisition of features of cardiac muscle cell) PMID:14645532
- Qki (quaking, KH domain containing RNA binding): acts upstream of or within, IMP (results in acquisition of features of vascular associated smooth muscle cell) PMID:14706070
- Ifrd1 (interferon-related developmental regulator 1): acts upstream of or within, IMP PMID:15060170
- Fkrp (fukutin related protein): acts upstream of or within, IMP PMID:15574464; IMP PMID:23591631
- Znhit1 (zinc finger, HIT domain containing 1): involved in, IEA; ISO
